Regulation Of Glycolysis By Fructose 2,6-Bisphosphate Metabolism R-HSA-9634600
Homo sapiens, Enrichr library Reactome 2022

Set type: genes taking part in a curated pathway
Resource: https://reactome.org/download-data

Genes (12):
PFKFB1, PFKFB2, PFKFB3, PFKFB4, PPP2CA, PPP2CB, PPP2R1A, PPP2R1B, PPP2R5D, PRKACB, PRKACG, PRKCA
